# dCTP diphosphatase activity

Organism: Canis lupus familiaris
Source: Gene Ontology annotations
Aspect: molecular function
Evidence codes: IBA biological aspect of ancestor; IEA electronic annotation

Catalysis of the reaction: dCTP + H2O = dCMP + H+ + diphosphate.

Genes annotated directly (3):
- A0A8I3PG32: enables, IEA
- A0A8I3RXP1: enables, IEA; IBA
- DCTPP1 (dCTP pyrophosphatase 1): enables, IEA; IBA

Identifier: GO:0047840
Synonyms: dCTP pyrophosphatase activity
Parent terms: is a nucleoside triphosphate diphosphatase activity
